metolazone
Homo sapiens, DSigDB

Evidence: approved drug, PubChem bioassay activity

Targets (11):
- ABCB1 (ATP binding cassette subfamily B member 1)
- CA12 (carbonic anhydrase 12)
- CA14 (carbonic anhydrase 14)
- CA2 (carbonic anhydrase 2)
- CA4 (carbonic anhydrase 4)
- CA5A (carbonic anhydrase 5A)
- CA5B (carbonic anhydrase 5B)
- CA6 (carbonic anhydrase 6)
- CA7 (carbonic anhydrase 7): Ki 0.0021 uM
- CA9 (carbonic anhydrase 9)
- SLC12A3 (solute carrier family 12 member 3)
